ftz-f1 (ftz transcription factor 1)
Drosophila melanogaster, TFLink, small- and large-scale evidence

Targets (119):
Alg3 amon ArfGAP3 ATPsynbeta ATPsynE Axn Axud1 Boot brv3 BtbVII CaMKII CanA1 cg cg-RF CG10584 CG1105 CG11076 CG11882 CG11975 CG12772-RA CG13762-RB CG14235-RA CG16849-RA CG17261 CG17261-RA
CG17544 CG1809 CG1907 CG1965 CG1998 CG2162 CG32017 CG32452 CG32452-RB CG32767 CG32767-RB CG33932 CG42379 CG42380 CG42381 CG42810 CG5273 CG5611 CG5805 CG8117 CG8132 CG8679 CG9737 ci ClC-a
COX6B Cpr cv-2 Der-1 E(var)3-9 Edg84A eIF2Bepsilon Eip63E en Eno ftz gce gce-RA geminin Gga Glyp Hex-A IntS11 Kdm2 Kif3C l(2)not2 MED6 MESR6 Mgat2 Moe
mRpS16 Mtl NC2alpha NC2alpha-RA Nop17l Pde6 Pez Pez-RA Pglym78 PIG-M Pkc98E PlexB PolI Polr3E PPP1R15 Pur-alpha Rab5 rdx RhoGAP18B RhoGAP18B-RD Ripalpha RpL34b RpL7 Rpp20 RpS28a
Rrp40 Rubicon RYBP S6KL sax sax-RA sax-RB sced Set2 Sin-RC Slu7 Sox14 Tdg Ten-m Thd1-RA ttv Usp5 Vha100-2 Wdr24
